# HP_URINARY_URGENCY

Organism: Homo sapiens
Source: MSigDB 2026.2.Hs, Human Phenotype Ontology

Urinary urgency. Urge incontinence is the strong, sudden need to urinate. [https://orcid.org/0000-0002-0736-9199, PMID:12559262]

Members (64):
- ABCD1 (ATP binding cassette subfamily D member 1)
- ADH1C (alcohol dehydrogenase 1C (class I), gamma polypeptide)
- ALDH18A1 (aldehyde dehydrogenase 18 family member A1)
- ALMS1 (ALMS1 centrosome and basal body associated protein)
- ATL1 (atlastin GTPase 1)
- ATP13A2 (ATPase cation transporting 13A2)
- ATP1A3 (ATPase Na+/K+ transporting subunit alpha 3)
- ATXN10 (ataxin 10)
- ATXN2 (ataxin 2)
- ATXN3 (ataxin 3)
- ATXN8OS (ATXN8 opposite strand lncRNA)
- B4GALNT1 (beta-1,4-N-acetyl-galactosaminyltransferase 1)
- CACNA1G (calcium voltage-gated channel subunit alpha1 G)
- CMPK2 (cytidine/uridine monophosphate kinase 2)
- COQ2 (coenzyme Q2, polyprenyltransferase)
- CPT1C (carnitine palmitoyltransferase 1C)
- EIF2AK1 (eukaryotic translation initiation factor 2 alpha kinase 1)
- FA2H (fatty acid 2-hydroxylase)
- FXN (frataxin)
- GBA1 (glucosylceramidase beta 1)
- GNB2 (G protein subunit beta 2)
- HPDL (4-hydroxyphenylpyruvate dioxygenase like)
- HSPD1 (heat shock protein family D (Hsp60) member 1)
- JAM2 (junctional adhesion molecule 2)
- KCNC3 (potassium voltage-gated channel subfamily C member 3)
- KIF5A (kinesin family member 5A)
- KPNA3 (karyopherin subunit alpha 3)
- LMNB1 (lamin B1)
- LRIG2 (leucine rich repeats and immunoglobulin like domains 2)
- LRRC7 (leucine rich repeat containing 7)
- MAPT (microtubule associated protein tau)
- MARS2 (methionyl-tRNA synthetase 2, mitochondrial)
- MED27 (mediator complex subunit 27)
- MT-TT (mitochondrially encoded tRNA threonine)
- MYORG (myogenesis regulating glycosidase)
- NAA60 (N-alpha-acetyltransferase 60, NatF catalytic subunit)
- NIPA1 (NIPA magnesium transporter 1)
- NR4A2 (nuclear receptor subfamily 4 group A member 2)
- PDGFB (platelet derived growth factor subunit B)
- PDGFRB (platelet derived growth factor receptor beta)
- PI4KA (phosphatidylinositol 4-kinase alpha)
- PINK1 (PTEN induced kinase 1)
- PLP1 (proteolipid protein 1)
- PNPT1 (polyribonucleotide nucleotidyltransferase 1)
- RAB32 (RAB32, member RAS oncogene family)
- REEP1 (receptor accessory protein 1)
- RRP12 (ribosomal RNA processing 12 homolog)
- RTN2 (reticulon 2)
- SACS (sacsin molecular chaperone)
- SLC20A2 (solute carrier family 20 member 2)
- SNCA (synuclein alpha)
- SNCAIP (synuclein alpha interacting protein)
- SPART (spartin)
- SPAST (spastin)
- SPG11 (SPG11 vesicle trafficking associated, spatacsin)
- SPG7 (SPG7 matrix AAA peptidase subunit, paraplegin)
- TBP (TATA-box binding protein)
- TPP1 (tripeptidyl peptidase 1)
- TRPV4 (transient receptor potential cation channel subfamily V member 4)
- TTPA (alpha tocopherol transfer protein)
- UBAP1 (ubiquitin associated protein 1)
- WASHC5 (WASH complex subunit 5)
- XPR1 (xenotropic and polytropic retrovirus receptor 1)
- ZFYVE26 (zinc finger FYVE-type containing 26)

Exact source: HP:0000012
